microRNA set: Actb
Species: Mus musculus
Database: miEAA, NPInter mature

microRNAs (7):
mmu-miR-1188-5p, mmu-miR-125b-2-3p, mmu-miR-466h-5p, mmu-miR-466j, mmu-miR-467e-3p, mmu-miR-467h, mmu-miR-669n
